N-acetyl-beta-glucosaminyl-derivative 4-beta-N-acetylgalactosaminyltransferase activity
Xenopus tropicalis, Gene Ontology annotations

Catalysis of the reaction: an N-acetyl-beta-D-glucosaminyl derivative + UDP-N-acetyl-alpha-D-galactosamine = an N-acetyl-beta-D-galactosaminyl-(1->4)-N-acetyl-beta-D-glucosaminyl derivative + UDP + H+.

Identifier: GO:0033842
Synonyms: N-acetyl-beta-glucosaminyl-glycoprotein 4-beta-N-acetylgalactosaminyltransferase activity
Parent terms: is a acetylgalactosaminyltransferase activity
Aspect: molecular function
Evidence codes: IEA electronic annotation

Genes annotated directly (2):
- b4galnt4 (beta-1,4-N-acetyl-galactosaminyl transferase 4): enables, IEA
- b4galnt3 (beta-1,4-N-acetyl-galactosaminyl transferase 3): enables, IEA
